Organism: Homo sapiens
Source: Enrichr library Rummagene transcription factors
Set type: gene sets mined from supplementary tables of open-access papers
Resource: https://rummagene.com/

Genes (45):
ABCA2, AEBP1, AGO2, APOC1, ATP6V1H, CCKBR, CDA, CDK4, CLU, E2F1, EIF4A2, ESRRA, GAPDH, GATA1, GML, GYPC, HADHB, HMOX1, IL4, INSIG1, KIF20B, LAMA2, LONP2, MAP3K7, MAPKAPK2,
MC2R, MERTK, MSH2, MTNR1B, NCOA7, OR2A14, PDK3, PMP22, RAB40C, RBP4, RDH16, RELA, SLC35B2, SLC6A14, SOX3, TMEM164, TNFRSF21, VPS28, WARS1, ZNRF4

Gene set: PMC7300082-41598 2020 66556 MOESM11 ESM.xlsx-Supplementary Table 10-EGR2 EGR2
Study: PMC7300082
